Organism: Mus musculus
Source: Gene Ontology annotations
Aspect: biological process
Further genes annotated only to more specific terms: 1539
Evidence codes: IDA direct assay; IEA electronic annotation; IMP mutant phenotype

Genes annotated directly (7):
- Wipf1 (WAS/WASL interacting protein family, member 1): acts upstream of or within, IMP PMID:22966049
- Becn1 (beclin 1, autophagy related): acts upstream of or within, IDA PMID:9765397
- Nck1 (non-catalytic region of tyrosine kinase adaptor protein 1): acts upstream of or within, IMP PMID:22966049
- Krt8 (keratin 8): acts upstream of or within, IMP PMID:14576356
- Lilrb4a (leukocyte immunoglobulin-like receptor, subfamily B, member 4A): acts upstream of or within, IMP PMID:28883820
- Pklr (pyruvate kinase liver and red blood cell): acts upstream of or within, IMP PMID:14595440
- Mecp2 (methyl CpG binding protein 2): acts upstream of or within, IMP PMID:17997046

Genes annotated directly: involved in, IEA (16):
Usp18 Bcl2l1 Bcl3 Pik3cd Arg1 Fadd Klrk1 Tbk1 Ptx3 Apobec3 Ifit3b Ifit3 Ticam2 Rps6kb1 Tlr11 Tlr12

GO term: response to other organism
Any process that results in a change in state or activity of a cell or an organism (in terms of movement, secretion, enzyme production, gene expression, etc.) as a result of a stimulus from another living organism.
Identifier: GO:0051707
Parent terms: is a response to external biotic stimulus; is a biological process involved in interspecies interaction between organisms
Child terms with annotated genes: response to protozoan (45); defense response to nematode (4); response to symbiont (9); response to virus (386); response to bacterium (946); response to fungus (68); response to nematode (15); response to host (1); defense response to other organism (764); detection of other organism (20)
